Organism: Danio rerio
Source: Alliance of Genome Resources disease annotations
Evidence codes: IEA electronic annotation

Associated genes (1):
- pde6d (phosphodiesterase 6D, cGMP-specific, rod, delta): implicated via orthology, IEA based on PDE6D (Hsa)

Disease: Joubert syndrome 22
A Joubert syndrome that has material basis in homozygous mutation in the PDE6D gene on chromosome 2q37.
Identifier: DOID:0110991
Synonyms: JBTS22; PDE6D-RELATED CONDITION
Parent terms: is a Joubert syndrome
